Organism: Caenorhabditis elegans
Source: WormEnrichr library GO Molecular Function 2018
Set type: genes annotated to a Gene Ontology molecular function

Genes (10):
dcap-2, dcs-1, eol-1, F40B5.2, hap-1, lhpp-1, ndx-4, pyp-1, T23G7.2, Y92H12BL.5

Gene list: pyrophosphatase activity (GO:0016462)
